# regulation of endopeptidase activity (GO:0052548)

Organism: Mus musculus
Source: miEAA, GO Annotations indirect mature

microRNAs (3):
- mmu-miR-19b-3p
- mmu-miR-149-5p
- mmu-miR-9-5p
